Relations of Homo sapiens KPNA1 in MSigDB transcription factor motif sets, through Pathway Commons

KPNA1 has its expression controlled by GCM1; NRF1.